Phenotype: duodenal lesions
Species: Mus musculus
Database: Mouse Genome Informatics, Mammalian Phenotype annotations of single-gene genotypes
Description: focal pathological changes characterized by alteration in the size, shape and organization of the cellular components of the duodenum epithelium tissue
Identifier: MP:0002580
Parent terms: is a abnormal duodenum morphology

Genes whose perturbation gives this phenotype (1):
- Ca9 (carbonic anhydrase 9): Car9<tm1Spas>/Car9<tm1Spas> PMID:12454846
